# STAT2 (signal transducer and activator of transcription 2)

Organism: Homo sapiens
Source: ChEA3 tissue library, lymphatic
Content: genes co-expressed with the factor in samples of this tissue

Co-expressed genes (300):
ADAR, IFI44L, DNM2, SAMD9L, XAF1, STAT6, WDR27, PARP12, MX2, PARP10, TRIM22, TEP1, CMTR1, PARVG, TUBGCP6, UBA7, NSUN5P1, MAU2, PNPLA7, FCRL1, LINGO3, RABEP2, PARP15, DENND4B, FGD2,
BTBD6P1, SLC38A10, SBF1, PABPC1L, ARHGEF1, TNK2, IRF7, ATP13A1, RUFY4, CD19, TOP3B, MAPK8IP3, PCNX3, PPM1K, NDOR1, CYBC1, MX1, TRANK1, SRRM2, LRWD1, KMT2B, IKBKB, PARP14, DHX58, SYMPK,
JADE2, ARHGAP27, RCSD1, ZNF783, POLM, LENG8, DOT1L, DTX3L, PHRF1, ORAI2, FAM53B, OAS2, CBLN3, FBRS, TRIM11, ABHD16B, TSC22D4, NISCH, TYK2, PLXNA3, ARHGAP45, GAK, OGA, RAB11FIP4, ZNF318,
OGT, PPIL2, STX7, OLFM5P, PRKD2, ZNF707, DERL3, SLC12A9, ACIN1, POU5F1P3, TAP2, EP400, INPP5D, TFEB, ATM, MYO9B, NPIPB5, CCDC88B, ICOSLG, PPP6R1, ZMIZ2, IFFO1, AC011816.1, HCG4P11, AC024937.6,
INPPL1, LRCH4, MED25, GRIPAP1, AHDC1, PLEC, EHMT1, QSOX2, TYSND1, ATP2A3, AMDHD2, CELF1, PITPNM1, SPG11, LEMD2, RTEL1-TNFRSF6B, RP11-1415C14.3, WASH5P, DDX51, MICAL3, NLRC5, ARL17A, CLCN7, INO80E, PPP6R2,
CCDC154, WDR6, FBRSL1, DCAF15, SUGP2, RAVER1, TRAPPC12, SNRNP70, FCRL5, KDM4B, CLK2, BNIP3P11, RNASET2, DDX17, ALDH16A1, NCOR2, REXO1, EP400P1, HPCAL1, RNF31, MOGS, WDFY4, MMS19, ZNF592, SP140L,
RP11-2C24.9, SYVN1, PML, MICAL1, SYTL1, KCNN4, CARMIL2, TTC14, COL19A1, CERS4, PRRC2B, CMPK2, PARP9, PDE7A, AP5Z1, STX16, STK36, CC2D1B, CAPN10, RPL41P2, IQSEC1, TMC8, SIRT7, BTN2A2, TBPL2,
GMIP, SF1, YES1P1, ADCY7, SPDYE10, ARHGEF2, ZNF107, ANAPC2, MARCHF1, HIP1R, CTB-133G6.1, TMEM86B, DDX5, CTBP1, HPS4, ACSS1, WASH2P, RP11-1212A22.7, SEL1L3, BLK, DNAH1, SZT2, RASGRP2, BICRA, SIDT1,
TLR7, DNHD1, METTL3, HDAC10, SCAF1, GIGYF1, SIDT2, MBD1, LIMK1, UBAP1L, PRRC2A, KMT2D, INPP5E, IGKV1D-33, RHBDF2, PIGG, UNKL, ZNF276, CFLAR, ILF3, PRR12, IGHD, ZBP1, AKT2, ADPGK,
TMEM131, DBNL, LRSAM1, SNAPC4, TMEM175, LPAR5, SECISBP2, HLA-DOA, NAA40, ZFYVE27, FAM156A, IGHG1, POU2AF1, AKNA, PSD4, EVL, TP53INP1, ACAD10, HECTD4, ARID1B, HLA-B, RABL2A, SP100, RNF44, MTCO1P28,
TBC1D27P, NBEAL2, MZF1, MYO19, TRAF5, AKAP17A, CHPF2, GGA2, AHSA2P, GRK2, PNISR, RECQL5, RANBP10, ALOX12, MS4A1, SFSWAP, UQCC1, NPIPB4, TBC1D10B, LRRN2, KDM5C, ANKMY1, KRTAP4-16, HEXD, DOCK8,
RBPMS2P1, LMF2, MAP3K14, TCF3, FZR1, NADSYN1, TMC6, CLK3, CUL7, FBXO46, NKTR, DENND1A, UPF1, DDX60L, RESF1, ARHGEF18, ZNF224, PCED1A, AC002400.1, IRF3, TNFRSF13C, FBF1, GRIN3B, STRADA, WDR33
